Transcription factor: CREBL2 (cAMP responsive element binding protein like 2)
Species: Homo sapiens
Database: ChEA3 tissue library, innate immunity
Content: genes co-expressed with the factor in samples of this tissue

Co-expressed genes (300):
HPS5, IL13RA1, ARL6IP5, BLTP2, HOMER2, PARP4, CMTM6, CD1B, WIPF1, GRK3, ALOX15, CD1E, ADAMTSL4, MOCOS, KIAA1671, SPINT2, CD1A, HACD2, GASK1A, RRP1B, TAPT1, CLIC2, PTPRO, NECAP2, CISH,
TMEM45B, DAPK1, DENND1B, ITPRIPL1, CLEC4A, FGL2, FURIN, KCTD17, ATXN1, ITPRIPL2, AHR, DPP9, SNX14, ARHGAP18, CTNNAL1, MINK1, RFXAP, NMNAT3, SLC49A4, SOAT1, NAAA, AQP3, LIPA, MYO1C, MAN1C1,
ARHGAP10, RBMS2, QPRT, SLC9A5, XKR3, SUFU, AKAP5, SLC30A4, AUH, FOXQ1, SLC27A3, NPR1, MAOA, GPD1L, NAGPA, RP5-850E9.3, MTMR10, PICALM, C1orf115, ESPNL, SLC44A1, ERAP1, APOL4, ARPIN, TBC1D2B,
DUOXA2, WNT5B, MMP25, ITIH6, TIFAB, FFAR4, PPFIBP2, MFSD6, AP2M1, RP11-136C24.3, DUOXA1, CXCR2P1, EMB, GALNT18, H6PD, TACSTD2, FZD2, SLC25A30, FCER2, MAT2B, MID2, NUDT19P3, ZNF710, CLEC10A, NEU3,
ZBTB38, GSN, FKBP1B, VDR, RHO, PPP1R3D, CSF2RB, SLC46A3, CTTNBP2, POU5F1P3, ZBTB46, SPG11, KCNK6, SNX33, TAL1, PPM1M, RAB31, GNAI2, SPR, ADCY7, FOXJ2, DUOX1, ADAM12, PDCD1LG2, MOB1A,
RASGRP3, PRPS1, AGPAT3, CLEC7A, RUFY4, GCSHP4, CD74, IQGAP1, ARHGAP31, SPN, TTC7A, NAGA, PTPRJ, RP11-49I11.3, PRKD3, FHOD1, UGP2, RP11-49I11.2, ZDHHC7, TRIM10, PHTF2, HLA-DPA1, SLC71A2, FOXN3, NCKAP1L,
MYZAP, TSKS, NXPH3, TMEM102, KCNK13, PPM1L, RP4-620F22.3, HR, CARD9, WDFY4, PPM1F, DPYD, PNPLA6, SLC12A9, ENTREP1, GPT, FCER1A, TGFBR2, NEK7, GUCA1A, SNX29, ARRB1, TMEM273, ABCA6, SLA,
DHRS2, SSH3, TMT1A, TPRG1, DUXAP2, MRC1, CD46, STAT5B, AP2A1, TOR4A, ATL3, ATP10D, CDR2L, IL1RAP, BMAL2, SGK3, CLDN1, GPX3, SPINT1, CEBPA, TSC22D4, ASAP1, PHETA2, IMPDH1, KHNYN,
EVL, CPOX, CTSC, UBE2W, NT5DC4, SREBF1, PRSS3, LDHD, EEF2K, CD209, CD86, CYP4Z1, CAST, TMEM236, NFXL1, MAP2K4, VASH1, CD200R1, HLA-DRB1, AL513122.2, IKZF4, SLC35D2, EHBP1L1, CYP4F2, SMARCD2,
FLII, RASSF4, CORO1B, SIGLEC10, PITPNM1, LOC100421166, LCP1, CMTM8, MAP3K6, DOCK10, IL27RA, TK2, PELI3, RRS1, DUOX2, ITGAM, TM9SF2, RIMBP3, MAPKAPK3, REEP5, C3orf18, FGD2, ANXA11, SLC25A43, EFCAB14,
CYTH1, FGD5, LY75, LPP, LRRC63, RIC1, VPS54, ADO, DHRS11, PIGZ, TAX1BP3, TTC9C, GLS, MTHFR, PALD1, KLF11, ADAM15, ZDHHC18, ACOT7, MMP12, SULF2, PLD2, RASSF3, SDHD, SIRPA,
SUOX, ESRRA, CD226, MIR1199, GGTA1P, CALCR, NET1, HOMEZ, CRYBG1, LSR, C8orf82, VOPP1, TIAM1, MAPK1, NAIP, WDR37, OSTF1, DSE, AFF1, FPGT, TM6SF1, MRTFA, TFEC, ABR, SH3BGRL
